Peripheral type neurofibromatosis
Homo sapiens, Enrichr library Rare Diseases AutoRIF Gene Lists

Set type: genes associated with a disease
Resource: https://amp.pharm.mssm.edu/geneshot/

Genes (120):
- ARC (activity regulated cytoskeleton associated protein)
- ATRX (ATRX chromatin remodeler)
- AURKA (aurora kinase A)
- BAD (BCL2 associated agonist of cell death)
- BCL2L1 (BCL2 like 1)
- BDNF (brain derived neurotrophic factor)
- BIRC5 (baculoviral IAP repeat containing 5)
- BMP2 (bone morphogenetic protein 2)
- BORA (BORA aurora kinase A activator)
- BRAF (B-Raf proto-oncogene, serine/threonine kinase)
- BRCA1 (BRCA1 DNA repair associated)
- BRD4 (bromodomain containing 4)
- C2 (complement C2)
- C3 (complement C3)
- CA2 (carbonic anhydrase 2)
- CASP3 (caspase 3)
- CAV2 (caveolin 2)
- CCNE2 (cyclin E2)
- CD34 (CD34 molecule)
- CD4 (CD4 molecule)
- CD44 (CD44 molecule (IN blood group))
- CDC42 (cell division cycle 42)
- CDK4 (cyclin dependent kinase 4)
- CDKN1B (cyclin dependent kinase inhibitor 1B)
- CDKN2A (cyclin dependent kinase inhibitor 2A)
- CDKN2B (cyclin dependent kinase inhibitor 2B)
- CLDN1 (claudin 1)
- CNP (2',3'-cyclic nucleotide 3' phosphodiesterase)
- COIL (coilin)
- CRABP2 (cellular retinoic acid binding protein 2)
- CTNNB1 (catenin beta 1)
- DHH (desert hedgehog signaling molecule)
- DROSHA (drosha ribonuclease III)
- EED (embryonic ectoderm development)
- EGF (epidermal growth factor)
- EGFR (epidermal growth factor receptor)
- ERBB2 (erb-b2 receptor tyrosine kinase 2)
- ERBB3 (erb-b2 receptor tyrosine kinase 3)
- ERBB4 (erb-b2 receptor tyrosine kinase 4)
- EVI2A (ecotropic viral integration site 2A)
- FGF2 (fibroblast growth factor 2)
- FOS (Fos proto-oncogene, AP-1 transcription factor subunit)
- GAN (gigaxonin)
- GAP43 (growth associated protein 43)
- GDA (guanine deaminase)
- GFAP (glial fibrillary acidic protein)
- GLI1 (GLI family zinc finger 1)
- HGF (hepatocyte growth factor)
- HIF1A (hypoxia inducible factor 1 subunit alpha)
- HMMR (hyaluronan mediated motility receptor)
- HP (haptoglobin)
- ITGB4 (integrin subunit beta 4)
- KIT (KIT proto-oncogene, receptor tyrosine kinase)
- KRAS (KRas proto-oncogene, GTPase)
- L1CAM (L1 cell adhesion molecule)
- LOX (lysyl oxidase)
- LZTR1 (leucine zipper like post translational regulator 1)
- MAL (mal, T cell differentiation protein (MAL blood group))
- MBP (myelin basic protein)
- MDM2 (MDM2 proto-oncogene)
- MGMT (O-6-methylguanine-DNA methyltransferase)
- MKI67 (marker of proliferation Ki-67)
- MLH1 (mutL homolog 1)
- MLN (motilin)
- MMP13 (matrix metallopeptidase 13)
- MMP9 (matrix metallopeptidase 9)
- MPZ (myelin protein zero)
- MSC (musculin)
- MSH2 (mutS homolog 2)
- MTOR (mechanistic target of rapamycin kinase)
- MYC (MYC proto-oncogene, bHLH transcription factor)
- NAV1 (neuron navigator 1)
- NF1 (neurofibromin 1)
- NF2 (NF2, moesin-ezrin-radixin like (MERLIN) tumor suppressor)
- NGF (nerve growth factor)
- NMS (neuromedin S)
- NRG1 (neuregulin 1)
- NSF (N-ethylmaleimide sensitive factor, vesicle fusing ATPase)
- OSCAR (osteoclast associated Ig-like receptor)
- PAK1 (p21 (RAC1) activated kinase 1)
- PCNA (proliferating cell nuclear antigen)
- PDGFB (platelet derived growth factor subunit B)
- PDGFRA (platelet derived growth factor receptor alpha)
- PDGFRB (platelet derived growth factor receptor beta)
- PDPN (podoplanin)
- PI3 (peptidase inhibitor 3)
- PIK3CA (phosphatidylinositol-4,5-bisphosphate 3-kinase catalytic subunit alpha)
- PMP22 (peripheral myelin protein 22)
- POLE (DNA polymerase epsilon, catalytic subunit)
- PRKAR1A (protein kinase cAMP-dependent type I regulatory subunit alpha)
- PRKN (parkin RBR E3 ubiquitin protein ligase)
- PTCH2 (patched 2)
- PTEN (phosphatase and tensin homolog)
- PTPN11 (protein tyrosine phosphatase non-receptor type 11)
- RAC1 (Rac family small GTPase 1)
- RALA (RAS like proto-oncogene A)
- RAN (RAN, member RAS oncogene family)
- RB1 (RB transcriptional corepressor 1)
- REN (renin)
- RET (ret proto-oncogene)
- RHO (rhodopsin)
- RHOA (ras homolog family member A)
- SHH (sonic hedgehog signaling molecule)
- SMAD1 (SMAD family member 1)
- SMARCB1 (SWI/SNF related BAF chromatin remodeling complex subunit B1)
- SOX10 (SRY-box transcription factor 10)
- SOX9 (SRY-box transcription factor 9)
- SPRED1 (sprouty related EVH1 domain containing 1)
- SRC (SRC proto-oncogene, non-receptor tyrosine kinase)
- STAT3 (signal transducer and activator of transcription 3)
- STS (steroid sulfatase)
- SUZ12 (SUZ12 polycomb repressive complex 2 subunit)
- TAT (tyrosine aminotransferase)
- TERT (telomerase reverse transcriptase)
- TNF (tumor necrosis factor)
- TOP2A (DNA topoisomerase II alpha)
- TP53 (tumor protein p53)
- TP73 (tumor protein p73)
- TSC2 (TSC complex subunit 2)
- VEGFA (vascular endothelial growth factor A)
